Organism: Caenorhabditis elegans
Source: Gene Ontology annotations
Aspect: cellular component
Evidence codes: IEA electronic annotation

Genes annotated directly (1):
- eaf-1 (Ell-associated factor Eaf): part of, IEA

GO term: super elongation complex
A transcription elongation factor complex that increases the overall rate of RNA polymerase II transcription elongation by suppressing transient polymerase pausing. At minimum, the complex contains a transcription factor of the ELL family, an EAF protein, and an AFF family protein or distant relative and most likely also P-TEFb and AF9 or ENL. The complex is conserved from yeast to humans. In Schizosaccharomyces pombe it contains Ell1, Eaf1, and Ebp1, but it is absent from S. cerevisiae.
Identifier: GO:0032783
Parent terms: is a transcription elongation factor complex
